Organism: Homo sapiens
Source: Harmonizome dataset COSMIC Cell Line Gene Mutation Profiles
Set type: cell line
Association: gene-cell line associations by mutation of gene in cell line
Measurement: gene mutation by data aggregation

Genes (545):
ALK, REST, LAMC1, CLSTN2, KLF5, OR51G1, ABLIM2, GEMIN5, KRT7, ITGB8, MYO7B, OR8D4, NLGN2, TRANK1, OPLAH, ATP5PO, STOML1, ACER2, DHCR24, MYO6, LMTK3, DCLK2, TNS3, MUCL3, NFAM1,
KIF14, TRIML2, HEMK2, ZNF721, FUT5, GSTA2, DTX2, TNS1, CEP350, FBN3, CYP21A2, CD244, VPS16, QSER1, SEC14L5, SRCAP, CHTOP, SLC40A1, NPM1, LCP1, KRTAP10-2, MRPS22, LYST, FCAMR, TRMU,
GNAO1, USP8, MSL2, HLA-C, ADCK5, RSF1, CD46, NR2E3, ZNF629, HYDIN, POLK, YTHDC1, UTP14A, CDK11B, AFG2A, PPM1J, CTTNBP2, TBC1D2, CABIN1, EGR1, CDK10, EYS, GBA2, PLXNB1, BCAN,
PRTG, TRIM71, RNF43, INCENP, TBKBP1, SNAP47, GPSM1, FAT3, KIF21A, LIPE, NAIF1, SUPV3L1, DDX6, NAB1, PGC, HAUS6, TSNARE1, SMIM11P1, JPH3, TTC21A, ADGRA1, BPTF, CORO1B, GPBAR1, DMRT3,
ZNF423, MAN2B2, RCL1, SLC7A6, AMPD2, CCKAR, PCNT, RAB3C, PUS7L, TNN, SART1, CARD11, ILF2, SLC25A48, OR5AR1, CRACR2B, TAS2R14, CAMSAP2, ZNF208, SRRM2, AOC3, MYH1, SHC4, ALDH8A1, TRAPPC9,
OR2A14, CEP250, FAM187A, API5, DDHD2, MAPK6, RBM22, ZNF586, GORASP1, MEX3D, DYNC1LI2, SPHKAP, SYNE1, SIM2, MARF1, MKX, MCMDC2, SLC4A10, BFAR, KDM5A, RBM3, KRTAP20-4, SYCP2, SNRPD2, ZBTB8B,
NOTUM, EDC4, KRT34, SCUBE1, UTP20, ST3GAL1, EP300, ELOA2, PLEKHA5, LAMB1, FEZF1, PRDM10, TTC28, MRM2, DOCK6, BRF1, UNC13B, TCHH, ROBO1, CRB1, USP34, CYP2A7, MUC2, NBAS, SPMAP2,
AEN, MARS2, TMCO6, AGO2, IRAK1, SPRR2B, ZNF345, LRRC71, PLPP6, IFI27L2, EML6, ANP32CP, PTCH1, USP2, ALAS1, PTPRZ1, CD74, PSG1, NLRC5, AP3B2, SLC25A18, DNAI1, PYROXD1, NME6, OXGR1,
LAX1, COL20A1, IFT122, ADGRV1, PEX2, RNF186, OR12D3, CYP46A1, HMGA1, MNX1, PLXNB2, NCAPD2, HS6ST3, RETSAT, PRR5L, KIFC2, LAMA5, ARHGAP23, SHPRH, TNNI3, DCHS2, UFC1, CDS1, SGSM2, MAP4,
NPIPB15, NDST1, MAP3K10, ZZEF1, WDR11, PSMD9, PHAX, NEB, TMCC2, ZNF471, ATG4A, PRUNE2, KRT78, MED19, WNK1, LCE1C, FAR1, ZNF646, ELF3, MTMR9, LSAMP, FRZB, RIN2, VWCE, CEACAM1,
CD276, POM121C, ITPR3, MARK3, GLT6D1, OR6C68, DNMBP, NECAB2, ZNF33A, SLC1A6, OBSCN, RBAK, FER1L5, EOGT, IARS2, CAMKK2, MUC12, IL6R, OR2G6, AP1G2, INSL3, ASPHD2, WIZ, MUC16, ZC2HC1C,
OR10A6, SPARC, ZNF860, TRIB3, POU2F2, OR14J1, SERTAD3, FPGS, CELSR2, TXK, POLRMT, TSHR, EGFR, CEACAM21, KMT2A, PEG3, DHX30, NSMF, NCOA3, KSR2, TNIK, SEMA5A, LIN52, BTN3A2, KRTAP12-2,
USP53, AHNAK2, PARP9, GGA1, NEFH, KIAA1549, ITGA1, TNFAIP3, GALNT4, JPH1, KIF20B, NMT1, LYZL4, MYO18B, RPTN, SLC5A12, MGAM, BASP1, CC2D2A, ZNF283, DTWD2, C1RL, TMEM9B, MYH15, TOP2A,
ITGAD, IQCF2, PEDS1-UBE2V1, ALDH16A1, ZBTB21, MAPK8IP3, SLC12A1, GTF2IRD2B, RIMS1, OR2Y1, AXDND1, TTN, IREB2, ANKRD52, TULP3, KRT6C, MUC1, MARVELD2, RFWD3, KASH5, ATP13A4, ING3, NSUN2, SLC47A1, OR14K1,
OR2L2, DOCK1, KMT2E, ITGA5, SHKBP1, SLF1, TBC1D9, PPEF2, SLC17A7, PCDHGA7, DGKD, EGLN1, DPP9, POLR2H, CIAO3, DSCAM, QARS, ZNF33B, GNPDA2, PLA2G4E, ANKRD55, OR10W1, SLC47A2, EPSTI1, LY75,
QRFP, MTARC1, ANKS6, ZIM2, STAB1, ZNF324B, DNAH9, H2AZ1, SLC38A2, MSH6, WDR76, NEURL4, DDI1, NBEAL1, GALNT14, ANKRD11, SYBU, GDPD3, VARS1, NDST4, AMIGO3, LOC81691, ADAMTS14, PHKB, CASP14,
CAP1, PFAS, MT1X, DNAH5, TG, ASIC2, QRICH2, CLLU1-AS1, ADCY7, SNURF, CFL2, SSTR4, INPP4A, IRS1, CCDC7, COX10, RGS3, MST1, FBRS, PGR, RHBDD3, PLPP4, FGR, PNPT1, FASTK,
SLC2A12, CACNA1H, N4BP3, PLA2G4D, SOX5, BHMT, BBS1, SEL1L3, CASC3, BTN1A1, MYH9, FAM120B, FSTL5, ZNF746, SLC38A8, NBPF14, USP28, YRDC, GARIN3, SEZ6L, MYBBP1A, EGFL7, PRX, POLD1, PCTP,
PIK3C2A, ODF2, CDH17, PEDS1, CYP4A22, TRIM16, PAFAH1B3, ITLN2, PTPRN2, DOCK10, PROS1, VDAC1, CCKBR, LRRK2, CACNA1C, RNF213, ABHD15, KAT6A, VWDE, FARP2, ASPM, RBSN, PELP1, LY6H, TSPAN7,
AKAP11, ANKRD53, EXOC8, KRT8, VPS13D, FAM227A, NFRKB, IRAK2, NOMO2, OR2C1, NCSTN, CARMIL2, RAB17, GSTM5, NUP43, PPFIA1, CD109, ST6GALNAC5, PACS1, ZNF429, MCUR1, INF2, OVCH2, AIRE, PTGDR2,
TEX15, TIFA, ZNF425, TJP1, SRGAP3, RASGEF1B, CNTNAP2, SLC67A1, ADAMTS19, PSORS1C1, ABI3BP, C2CD2, TRIM60, TTC8, MOXD1, GJD4, TMEM163, WDR6, CAB39, RBM45, FAM20C, FASTKD5, ARAF, DDX42, MARK1,
DOCK5, ABCB4, ADGRE2, VDR, ADGRG4, ZSCAN31, SIDT2, TUBA3E, ELMOD3, COL14A1, KRTAP10-6, DUOX2, VPS53, TKFC, KIAA1755, BRSK1, ILF3, KIAA1614, DNAH1, ZCCHC14

Gene set: KP-N-RT-BM-1
